GO term: transmembrane monodehydroascorbate reductase activity
Species: Mus musculus
Database: Gene Ontology annotations
Description: Oxidation of monodehydroascorbate outside of a membrane coupled to the reduction of L-ascorbate to monodehydro-L-ascorbate radical on the inner side of a membrane. Electrons get transferred across the membrane during the reaction.
Identifier: GO:0140575
Parent terms: is a oxidoreductase activity
Aspect: molecular function
Evidence codes: IBA biological aspect of ancestor; IDA direct assay; IEA electronic annotation; ISO sequence orthology; ISS sequence or structural similarity

Genes annotated directly (3):
- Cyb561 (cytochrome b-561): enables, IDA PMID:16256064; ISS; IBA
- Cyb561d2 (cytochrome b-561 domain containing 2): enables, ISS; IBA; IEA; ISO
- Cybrd1 (cytochrome b reductase 1): enables, ISS; IEA; ISO
